GO term: transcription initiation-coupled chromatin remodeling
Species: Candida albicans SC5314
Database: Gene Ontology annotations
Description: An epigenetic mechanism of regulation of gene expression that involves chromatin remodeling to capacitate gene expression by either modifying the chromatin fiber, the nucleosomal histones, or the DNA.
Identifier: GO:0045815
Synonyms: chromatin-mediated maintenance of transcription; epigenetic maintenance of chromatin in transcription-competent conformation; maintenance of chromatin in transcription-competent conformation; transciptional initiation-coupled chromatin remodeling; transcription initiation coupled chromatin remodeling; transcription initiation coupled chromatin remodelling
Parent terms: is a positive regulation of gene expression, epigenetic; part of transcription initiation at RNA polymerase II promoter
Aspect: biological process
Evidence codes: IBA biological aspect of ancestor; IEA electronic annotation

Genes annotated directly (3):
- CAALFM_C103360WA (chromatin-remodeling ATPase): acts upstream of or within, IEA
- CAALFM_C504640CA (uncharacterized protein): involved in, IBA
- GCN5 (histone acetyltransferase): acts upstream of or within, IEA
